Organism: Homo sapiens
Source: Probes & Drugs

Targets (5):
- HSD17B10 (hydroxysteroid 17-beta dehydrogenase 10): biochemical pActivity 4.5
- PTPN11 (protein tyrosine phosphatase non-receptor type 11): biochemical pActivity 6.5
- HTT (huntingtin): biochemical pActivity 4.9
- MAPT (microtubule associated protein tau): biochemical pActivity 4.53
- ALDH1A1 (aldehyde dehydrogenase 1 family member A1): biochemical pActivity 4.4

Compound: PD228597
